Organism: Homo sapiens
Source: ChEA3 tissue library, innate immunity
Content: genes co-expressed with the factor in samples of this tissue

Co-expressed genes (300):
IER5L ABHD17A SSBP4 HOMER3 NCF4 ANKRD13D LYPLA2 CEMP1 EXOC3 DAGLB C3orf62 FAM78A P2RY11 PLA2G15 RNF166 CHST13 GPX1 PWWP2B ZFYVE19 IFFO1 CLEC3B ASPSCR1 EVA1B TWF2 SRA1
TMEM37 IGSF22 RENBP BRI3 EPN1 SLC2A8 EEPD1 RNPEPL1 REEP4 ZNF768 UBAC1 AP2S1 INO80E DOK1 RP3-336K20__B.2 RABL6 ARHGAP4 KIAA2013 DPP7 TPD52L2 MBD3 DUSP23 SCAMP4 RIN1 SH3GL1
NOXA1 GRK2 ZNF865 RIN3 SH3TC1 RCN3 AMDHD2 ABHD12 STARD3 PRSS36 MAP1S AGPAT2 GGA1 CIROZ FXYD5 ABI3 CMTM3 TMUB1 WAS CCDC106 CENPB TFEB ARRDC2 RFNG GABARAP
VAMP8 CISD3 RNF135 CLN6 CLTA RGS10 RBM42 DNASE2 VEGFB FNDC10 KREMEN2 ENTR1 FAT2 ZNF668 WASH6P ARL6IP4 PRELID3A TADA3 TMEM265 SH3BP1 PITHD1 SLC67A1-AS FKBP8 CTDSP1 LMNA
RP9P TPGS1 SPI1 ZNF524 PPP4C RPSAP22 TMEM250 ENG TAFAZZIN BAX PMPCA BRMS1 PTDSS2 FAM151A CARD19 C8orf58 ZNF580 SAP25 MAD1L1 CCDC85B POLR2E RAB3IL1 TPRG1L VPS18 RPS19BP1
ANKDD1A FAM20C TFPT PGP WIPI2 SLC5A10 ABTB1 ADORA3 SUMO3 DOK2 PKN1 B3GAT3 TBC1D22A IRF3 PPP1R12C CSNK2B UBA52 TPBGL MAP2K2 TNFSF12 BBLN NISCH CEBPA BIN1 MAPK12
NAA10 URM1 CAMK1 SNAI3 RASAL1 PLEKHO2 VKORC1 PPP1R37 STUB1 UBXN11 TMEM86A TRAPPC1 RPS6KB2 JMJD8 SLC66A1 TSPAN4 JTB ARPC4 GLI4 SSU72 LAMTOR4 BCL2L12 RGL2 TUBGCP2 CRTC1
ZFAND2B IGFLR1 RP13-512J5.1 COX6B1 CYBA RAB1B GAS2L1 CORO7 SART1 ATP5F1D RXRA ADCK5 UBTD1 HCFC1R1 TACC3 SLC8B1 PRADC1 LRP3 SORBS3 AC008746.10 TAF10 MZT2B SLC66A2 UBE2M ADAP2
CXXC5 RP11-178C3.1 BAD CEBPE ZYX STX10 PHETA1 TMEM259 ZGLP1 SERF2 TYROBP GPAA1 SLC39A3 COPE MSRB2 BRICD5 NPC2 PPP1R35 SNF8 PGAP3 FCGRT KLHL22 RNASET2 ZNF205 ULK3
IFI30 TRPM2 NENF BCL7C GRN TNFSF12-TNFSF13 RPUSD1 TMEM203 NDUFA13 WASHC1 TREML1 DNAJC17 PSMG3 DUS1L CLCN7 RALY PIGQ SAT2 ELOB RFXANK SULT1A3 ANAPC2 PHF23 KCNAB2 ERGIC3
NUDT14 ARL2 ATP6V0A1 ARMC7 NDUFB11 ZNF703 SIPA1 STK32C EXD3 COMMD4 DGCR6L C11orf68 MXD4 SMIM29 FLYWCH2 EMC10 CATSPER1 IRF2BP1 LZTS2 SHARPIN GMFG PARL SERPINB6 SCAMP2 GDPD3
RP11-315D16.2 SMAD6 BGLAP EEF1D ARRB2 EIF3K KLF16 KXD1 HPCAL1 NELFB C1QA STXBP2 WASH3P FAAP20 ENKD1 ARF5 XAB2 NMRAL1 POLR2L S100A4 FAH UQCRB EIF3G ZBTB48 HPS1

Transcription factor: LYL1 (LYL1 basic helix-loop-helix family member)
